Organism: Drosophila melanogaster
Source: Alliance of Genome Resources disease annotations
Evidence codes: IEA electronic annotation

Associated genes (1):
- Cdk4 (Cyclin-dependent kinase 4): implicated via orthology, IEA based on CDK4 (Hsa)

Disease: primary autosomal recessive microcephaly 31
A primary autosomal recessive microcephaly that is characterized by progressive small head circumference and poor overall postnatal growth and that has material basis in homozygous mutation in the CDK4 gene on chromosome 12q14.
Identifier: DOID:0051074
Synonyms: MCPH31
Parent terms: is a autosomal recessive primary microcephaly
